# positive regulation of protein transport

Organism: Homo sapiens
Source: Harmonizome dataset GO Biological Process Annotations 2025
Set type: biological process
Association: gene-biological process associations from curated gene annotations
Measurement: association by literature curation

Any process that activates or increases the frequency, rate or extent of the directed movement of a protein into, out of or within a cell, or between cells, by means of some agent such as a transporter or pore. (Gene Ontology, GO_0051222)

Genes (74):
- ABCG1 (ATP binding cassette subfamily G member 1)
- ACHE (acetylcholinesterase (Yt blood group))
- ACSL3 (acyl-CoA synthetase long chain family member 3)
- ADAM8 (ADAM metallopeptidase domain 8)
- ADAM9 (ADAM metallopeptidase domain 9)
- ANG (angiogenin)
- ANKRD1 (ankyrin repeat domain 1)
- ANXA13 (annexin A13)
- APBB1 (amyloid beta precursor protein binding family B member 1)
- APBB3 (amyloid beta precursor protein binding family B member 3)
- APOE (apolipoprotein E)
- APP (amyloid beta precursor protein)
- ARF6 (ARF GTPase 6)
- ARHGEF5 (Rho guanine nucleotide exchange factor 5)
- ASPH (aspartate beta-hydroxylase)
- ATP13A2 (ATPase cation transporting 13A2)
- ATP2C1 (ATPase secretory pathway Ca2+ transporting 1)
- B3GAT3 (beta-1,3-glucuronyltransferase 3)
- BMP6 (bone morphogenetic protein 6)
- CD2AP (CD2 associated protein)
- CD33 (CD33 molecule)
- CEP131 (centrosomal protein 131)
- CEP290 (centrosomal protein 290)
- CHORDC1 (cysteine and histidine rich domain containing 1)
- CLN3 (CLN3 lysosomal/endosomal transmembrane protein, battenin)
- CNST (consortin, connexin sorting protein)
- DNM1L (dynamin 1L)
- ERGIC3 (ERGIC and golgi 3)
- EXPH5 (exophilin 5)
- FGA (fibrinogen alpha chain)
- FGB (fibrinogen beta chain)
- FGG (fibrinogen gamma chain)
- FRMD4A (FERM domain containing 4A)
- FYCO1 (FYVE and coiled-coil domain autophagy adaptor 1)
- GOLPH3 (golgi phosphoprotein 3)
- GOLPH3L (golgi phosphoprotein 3 like)
- ICE1 (interactor of little elongation complex ELL subunit 1)
- IER3IP1 (immediate early response 3 interacting protein 1)
- IGF1 (insulin like growth factor 1)
- IL1A (interleukin 1 alpha)
- INS (insulin)
- KIF20B (kinesin family member 20B)
- MYH10 (myosin heavy chain 10)
- MYO18A (myosin XVIIIA)
- MYOM1 (myomesin 1)
- OAZ1 (ornithine decarboxylase antizyme 1)
- OAZ2 (ornithine decarboxylase antizyme 2)
- PCM1 (pericentriolar material 1)
- PCNT (pericentrin)
- PDCD10 (programmed cell death 10)
- PGRMC1 (progesterone receptor membrane component 1)
- PLA2G1B (phospholipase A2 group IB)
- PLK3 (polo like kinase 3)
- PPIA (peptidylprolyl isomerase A)
- PPID (peptidylprolyl isomerase D)
- PRR5L (proline rich 5 like)
- RAB29 (RAB29, member RAS oncogene family)
- RACK1 (receptor for activated C kinase 1)
- RIPOR1 (RHO family interacting cell polarization regulator 1)
- SYTL4 (synaptotagmin like 4)
- TENM1 (teneurin transmembrane protein 1)
- TGFB1 (transforming growth factor beta 1)
- TGFB2 (transforming growth factor beta 2)
- TGFB3 (transforming growth factor beta 3)
- TMED10 (transmembrane p24 trafficking protein 10)
- TMEM97 (transmembrane protein 97)
- TNF (tumor necrosis factor)
- TPR (translocated promoter region, nuclear basket protein)
- TREM2 (triggering receptor expressed on myeloid cells 2)
- TTR (transthyretin)
- UNC13B (unc-13 homolog B)
- VAMP2 (vesicle associated membrane protein 2)
- VPS28 (VPS28 subunit of ESCRT-I)
- ZFAND1 (zinc finger AN1-type containing 1)

Link: http://amigo.geneontology.org/amigo/term/GO:0051222
